TACR1 (Homo sapiens): relations recorded in MSigDB transcription factor motif sets

TACR1 has its expression controlled by ATF2; CREB1; E4F1; ELF1; MYOD1; SPI1; TCF3; ZEB1.